Organism: Homo sapiens
Source: Harmonizome dataset GAD Gene-Disease Associations
Set type: disease
Association: gene-disease associations curated from genetic association studies
Measurement: genetic association by data aggregation from genome-wide association and other genetic association studies

Genes (1):
INSL3

Gene list: cryptorchidism.
Cryptorchidism (derived from the Greek κρυπτός, kryptos, meaning hidden and ὄρχις, orchis, meaning testicle) is the absence of one or both testes from the scrotum. It is the most common birth defect regarding male genitalia. In unique cases, cryptorchidism can develop later in life, often as late as young adulthood. About 3% of full-term and 30% of premature infant boys are born with at least one undescended testis. However, about 80% of cryptorchid testes descend by the first year of life (the majority within three months), making the true incidence of cryptorchidism around 1% overall. Cryptorchidism is distinct from monorchism the condition of having only one testicle. (Experimental Factor Ontology, EFO_0004562)
